Gene set: NR2F2 (part 3 of 4)
Species: Homo sapiens
Database: Harmonizome dataset ENCODE Transcription Factor Targets
Description: nuclear receptor subfamily 2, group F, member 2. This gene encodes a member of the steroid thyroid hormone superfamily of nuclear receptors. The encoded protein is a ligand inducible transcription factor that is involved in the regulation of many different genes. Alternate splicing results in multiple transcript variants. [provided by RefSeq, Mar 2010] (NCBI Entrez Gene Database, 7026)
Link: http://www.ncbi.nlm.nih.gov/gene/7026
Set type: transcription factor
Association: target gene-transcription factor associations by binding of transcription factor near transcription start site of gene
Measurement: transcription factor DNA-binding by ChIP-seq

Genes, continued:
HOXC5, NR0B2, ZNF783, COIL, CENPT, BBS7, CREB3, KIAA1671, METTL2A, VGF, H4C9, PRSS22, LOXL4, CPPED1, ANKRD50, CORO6, APH1A, MTOR, HBG2, ARTN, ROCK2, RAB2A, TMOD3, SLC35C1, YBX1,
WIZ, IMPA1, CCDC74A, C8A, ZBED8, ZNF273, GAS2L1, PCGF1, SEPTIN7P9, ATF3, TSFM, MICAL2, OGDH, IPO7, XXYLT1, UBE2D4, CNR1, MED17, ARHGEF16, TMEM87A, KHDC4, ZFR, NEK8, FAM185A, NIPSNAP3A,
GSTK1, POLR3A, OGFOD2, KRT7, IDH2, DNAJB4, PRELID2, CLIC2, MYO5A, BUB1, LLGL2, MGST3, TMC5, NFATC4, SHISA2, SLC25A37, SCAMP3, PC, MLLT11, CERS2, TOR1A, MX1, IRX6, GCLM, LRRC59,
RNPS1, CTU1, CCL25, SLC18B1, GARS1, SCARB1, PPP1R12B, UPP1, TBC1D19, CYREN, CGGBP1, XRCC4, HDIP1, GPR108, B4GALT3, GDF9, FXYD3, DSTN, LRRC8E, SYNGR2, POMT1, TSG101, LOC100131564, NAP1L4, RBL1,
NHERF1, MTG1, MIR1252, PAIP2, KLHL11, KIF21A, RNF128, GCHFR, SELENOP, SNORA44, AMZ2P1, IGSF8, ZNG1C, CERS4, CATSPER2P1, DNAAF11, TRPC1, SLC30A6, CSNK1G3, GAB2, PMS1, GABPB2, ZNF839, APLP2, NOX3,
UBE2D3, RNF182, ANKRD28, SNORD45A, RUNX1T1, SRCIN1, SELENOF, RLIG1, RNF126, NR6A1, KRTCAP3, NDUFC2-KCTD14, TMEM185B, UTP15, BMP8B, CAPZA2, APOF, SNAR-D, HNRNPUL2-BSCL2, HBEGF, FZD2, RGP1, KIF2A, TCF25, B3GNT3,
CRPPA, VAC14, PCED1B, YTHDC1, CLSTN2, SNRPD3, ROPN1B, SPPL2A, HOMER1, MCM6, BICD2, MIR3175, CCNC, APC, DDHD1, SAT1, MFSD1, LENG1, ARCN1, ANAPC10, ASXL1, TACSTD2, MIR1180, PEX13, NOP16,
LOC93622, OR1F2P, MSRB1, MBP, GNG10, CRACR2B, MARF1, SCGB1A1, ZC3H8, GLI1, ADAMTS3, GSK3A, ARL6IP4, NACC1, SPEN-AS1, P2RX1, CRY1, IMPDH1, FGF5, BPTF, FBXO4, FKBP7, ATP1B3, CREB3L2, CDR2,
AHSA2P, LRIG2, GSTCD, SYNGR3, LYRM1, SNORA57, GZMH, TAF7, BCL2L12, RHOG, SLC22A9, RTL10, CT45A6, HSPB2-C11orf52, TYMSOS, TNFAIP3, ZNF280A, GNB1L, KLHDC4, PLEKHN1, MIR1250, TM4SF19, ISOC2, TRAPPC3, RFX2,
ITPK1, TRIM52, EIF2AK1, MYL4, BRWD1-AS1, AZIN2, TTYH3, PLEKHH3, FREM2, CTPS1, LAMTOR4, PDE12, RNF168, ATP6V0D1, ICE1, PIWIL1, FBXL12, STOML1, DNAJB6, SNORD17, COG7, RNF144A, CDKN2D, CTNS, ARL15,
ST3GAL1, SNX17, IL27, QRFP, LOC654342, TBC1D10C, KDM4A, ASB6, LIG1, TRIM14, PIM3, UBXN2A, LRP1, RNU11, ZNF749, PLA2G12A, CORO2A, SNORA71E, MIR4708, RHPN1-AS1, ZFX, MIR4434, HTATIP2, WDR1, SNORA3A,
TINAGL1, PRRC1, ZNF501, APRT, MRPL37, COBLL1, S100A11, PLEKHH1, MIR4526, TMEM18, TPD52L2, FBXW4, OR4F3, DCAF17, PRKDC, ZNF791, ALG6, RANGAP1, STK11IP, WASL, ZBTB3, CHDH, CPSF3, MOB3C, PKIB,
CSRP2, DPP8, MRPL41, H2AZ2, FUCA2, SASS6, APEH, ETS2, SNAR-A5, SLC10A3, CCDC50, ZNF506, PGAP1, TSPAN15, IRF1, SRGAP2B, HLCS, PARP6, TOMM20L, LYPLA1, CAPZA1, ABCB9, MAPK3, TCF7, ANOS1,
PABIR2, FAM120AOS, FBXO17, DEPP1, JAKMIP1, LOC100499484, HEMK2, COMMD7, LOC389906, VPS37D, RAB2B, NMRAL1, MYO5C, SCAP, ASPM, EWSR1, HES5, TTI2, PRRG4, DMXL1, SIX5, ANXA6, CAPN9, LOC283440, PHAX,
MTO1, SESN1, SNORA33, UTP6, GPR135, FOXK2, FKTN, CFP, PARPBP, MOSPD1, ALDOA, ZNF490, USP54, SLC16A5, THAP2, RPL24, FYB2, SLC2A4RG, MIR632, MPV17, ARMC7, TIGD5, MIR4488, ADIRF, CDS2,
ATP6V0E1, P2RY2, KHSRP, MYL12A, UFD1, CATSPER4, NDUFS6, H2BC18, HSD3B7, FBXO5, RPL7A, TRPS1, LOC440028, USP15, ISM2, CLPSL1, PPP2CB, AATF, NRG4, MRPL16, MIR92A1, GMDS, EXOSC7, LINC00111, DNM1L,
SNORD38B, GDAP1L1, ATXN7L1, GGN, NFKBIB, TMEM258, INO80D, MPHOSPH8, SEPTIN2, TCAF1, PSMD8, IL40, NKPD1, FTCD, ITCH, CD8A, ALOX15P1, SHPK, B3GNT2, ZNHIT6, KGD4, PTTG1, MROH8, SAT2, B3GALT4,
LRG1, CBR3, ANGPTL1, RPL7, POM121C, ZBED3, CDKN2A, CBX3, POFUT3, PCYOX1, LAD1, GAMT, ADGRF3, GOLGA1, AIRIM, SMARCAL1, DNAH14, RPS6KA5, ZBTB1, ACOT13, NUDT6, C3, TTC16, ENDOV, EFHC2,
ITGA6, CSKMT, TARS2, LYSMD3, MAP3K5, LARGE2, MACO1, DERL2, INTS8, PSD4, GPC2, SIAH1, SNORA50C, CNTROB, RAB10, TSPAN5, SPDL1, DTD2, GUCD1, CFAP68, WDR82, TGIF2, METTL15, POU2F1, LINC03040,
KCNJ11, IFITM5, MIR3654, STRN, STK32C, SLC27A5, LZTR1, APOB, PTPN4, SNAR-A1, SULT1A3, PLCL1, CHTOP, ELP5, UBR5, PJVK, CTNNBL1, CDH1, SNF8, GEMIN5, P2RY1, SLC44A1, FUCA1, NLE1, VN1R4,
SLC35E2B, SNAR-A3, RAD21-AS1, TMA7, KSR1, PIGQ, ATP5MG, PRIM2, HMGA1, FOXK1, MIRLET7D, NSL1, DENND2B, CNOT6, MIR3936HG, NDUFS2, FCRLA, CACTIN, KIAA0319L, CD58, GOLGA7B, RPL23AP53, MOGAT3, PHC3, GADD45G,
ZNF367, ZNF385A, HNRNPA1P10, ZNF775, ANKRD26, STAT6, AGAP11, MIR4521, AGT, SKIC8, RARA, POLR3E, ISYNA1, SNHG9, MYD88, MAGEA2, NCOR1, DMBX1, PHF13, FAM86B1, MRE11, ZNF554, MIEF2, UBQLN1, WASH7P,
RASEF, TSNAX, BAG4, CTCFL, CBLC, PAXIP1, H3C13, BLOC1S1, MYPN, RETREG2, SEMA4C, SPR, CEP162, TDRD7, UIMC1, CCDC43, MROH7, MFAP4, MS4A6A, CCDC97, MRPS12, TBC1D7, H1-0, TP53TG3B, H2BC4,
MUC5B, PPP1R3E, ARID3A, BMPR1A, ATG4C, MIR1914, MIR25, RAP2B, LDLRAD3, ADH5, TTLL4, TIPIN, MCM4, KDM3B, MPC1, SUMF2, MIR301B, CCL16, PHF12, NFX1, TLN1, TMED7-TICAM2, RBM19, VAV2, ZMYM2,
IRAK4, OMA1, RPP25, RNF214, GALK1, ZCWPW1, ATG4B, ANKLE2, SNORA60, SERTAD4-AS1, NUSAP1, RHBDD1, ZNF846, CHMP1A, ADGRG6, CYP20A1, KTI12, CENPP, RRP12, ZNF687, MAP1LC3C, EDC4, DEDD, GYG1, ANKRD13A,
RUBCN, FLJ36000, LOC652276, ATP5F1B, MGRN1, BORCS8, RRAS, ARSD, TAF6L, ZBED5, NEIL3, GPAA1, RGS10, BCR, GAR1, TIMCC, GFER, CT45A5, HEXA, RAP1A, PACS1, MICAL1, SCAF1, CES4A, PHLDB3,
TCP1, ACSF3, OPHN1, LINC00479, TMED4, DNAH7, SNORA80B, C1orf216, IL4R, CCT5, FGFR1OP2, MRPL43, MIR550B1, XRCC2, METRN, TNFRSF10A-DT, SLC18A2, MCM7, SNORD45C, SETDB2, PCYT1A, ARFGAP1, ZCCHC24, CWC25, DTNB,
PER2, SLC26A11, POP5, H3C10, MTMR12, CAPN7, ZNF438, PCNA-AS1, CHI3L2, SUFU, TUBA1A, MRPL17, ZNF691, TRADD, OTUB1, PITPNA, GIGYF2, HIRIP3, MYSM1, CCDC127, SELENBP1, TMEM138, ARFGEF2, LOC150776, ENO1,
EIF3M, TMEM263, CUTA, ZNRF2, TRIP12, TMEM191B, NUP210, BCKDHA, MCF2L-AS1, NMI, ZNF271P, LOC100287042, TROAP, ARID2, GABARAPL2, MTHFR, FAM234A, OXSR1, ASAH2B, GLB1L, EIF2B2, PNPLA2, KIF26A, LOC100128288, ZNF319,
IDH3B, C1RL, PPIL1, HSPB6, MIR20A, TMEM158, STK40, NME1-NME2, TRAPPC6B, DANCR, TMEM185A, TCEANC, PUF60, DYRK1A, NFIA, PSME3IP1, PRSS21, EMC3, MTPAP, ZFYVE16, CEACAM19, SLC25A11, MICOS13, MSH3, NQO2,
LOC100240735, WDTC1, SNX15, SLX4IP, SERINC2, INVS, CREB3L4, ALDH16A1, TAGLN2, AKAP1, CCDC88A, CCDC9, NICOL1, PNLIPRP1, ARSJ, SOCS3, KIF24, RAD18, RAPGEF6, ALMS1, AVL9, STS, JMJD6, NHLRC3, CCNI2,
PBXIP1, PAK1IP1, ARHGAP22, HECTD4, MBL2, CAMKK2, RUSC1-AS1, TRIM63, MED7, PSMA6, ERAP2, CITED2, RCE1, HDAC5, NIPSNAP1, ZBTB10, OSGIN2, TM4SF19-DYNLT2B, RBM15B, HIF1AN, ACSL3, MTRES1, CDC45, IRF2BP2, ZBTB25,
CDH26, ZNF280D, ASB8, CTF1, PLIN5, ELK4, RUVBL2, STAT5A, XPA, DPCD, TMEM67, ARL16, KCNMB3, PPP4R1, ACTN1, WDR25, TIGD4, SCGB1D2, NDUFA1, CAPN8, ATP6V1F, CXorf65, TMEM202, PLPP2, RPS4X,
SNORD49B, MIR149, HYAL2, LOC100131496, MIR4706, TPTE2P1, RAD21, NUTF2, IGFBP4, PMEL, TOP2A, YJU2, GINM1, FILIP1L, SFMBT1, ZNF322, MED20, HK1, MIR423, VDAC1, TBCK, ZNF346, RNASE4, ECE1, LOC100133091,
ACOT9, G3BP2, ZNF674, TRIM47, RUVBL1, MRPL3, TTC4, CLTB, RXRA, EIF3E, MIR4492, HSD17B7, ERC1, FBXO48, PPIA, TIMM10, CCDC24, KDM8, MEIG1, AAMP, WDR91, RHOBTB2, PNPT1, KIAA0319, BHLHA15,
IFT20, AASDH, PCNX3, CCT4, SNAR-A9, PVRIG, DERA, DPH6, SNRPA1, NRF1, MIR4523, DMAP1, MAF, FOSL1, BASP1-AS1, CNPY2, CDK3, GORAB, DEDD2, ATP6V1G2, BRPF1, PACRG, NKD2, WASF1, SMIM12,
TPST2, ZKSCAN3, MIR1208, SNX11, BBS1, GNPNAT1, INTS11, CETN3, FKBPL, NOTCH2NLA, BCL2L2, SEPTIN11, PRKAR1A, ANKRD49, THAP7, PLOD1, SCD, TULP2, SNORD47, MSTO1, MRPL42, TSLIG3B, LUZP1, CYB5B, ARL6IP1,
SHBG, PI4KA, CRY2, RFX5, LOC285484, PCGF5, MED19, RPS14, F7, SPTLC2, RBM23, MAD2L2, ZXDC, USP35, LOC145837, ZNF672, CDC14A, SMARCC2, DNAJC16, GTF2IRD2, ITGB3BP, H3C2, ATP6V1B1, DHRS11, COQ6,
PIGH, GGH, SLC2A6, PGRMC1, MKKS, TIPARP, CORO1C, RASSF3, FAM229B, OSGIN1, TIAL1, GAD1, CMPK1, PGM3, MZT2B, HNRNPDL, CRYAB, SMAD6, BTD, SP3, SHMT1, ZNF771, MIR3615, LXN, ENTPD7,
PURB, NR2C2AP, RBM4B, C3orf18, DHX30, LRRC37A3, TRMT13, ZNF701, NAGLU, ZNRF1, SLC68A1, FNTB, C19orf48P, MIR4442, SRSF2, ADAT3, RRM1, SNRNP35, STAG3L4, DUSP19, ZNF436, MTF1, SAMD3, TRIM62, DHX35,
MLKL, ACTR3B, GXYLT1, MAGIX, DNAJC28, LINC00222, CEP120, EIF2A, THADA, BAMBI, CYBRD1, ITGA2, SLC6A8, GOLT1A, PEX11G, ZNF474, INTS6, C1orf162, TRIM4, UBE2V2, TMEM126B, SACK1A, CDC23, AASS, CIAO2A,
TRIR, SRP68, NRP1, RNF213, GALNT2, CELA3A, E2F2, ZSWIM6, ELMOD1, SNX1, H2AC20, DNAJB12, MRPL34, RPH3AL, NACA4P, STAP2, SLC71A2, WDR24, WDR37, ARG1, MRPL50, RAD23A, PPP1R15A, AVPI1, MIR3960,
SMARCA1, HSBP1, GAPDHS, ERH, MIR4669, PTK2, DNAJB1, BSG, ARF4, TRAM2, CMTR1, CLPTM1L, SMIM8, NVL, PPP1R14B, LINC00471, MIR3925, LOC100294362, CA8, MAFB, VAPA, LUC7L, PPP1R12C, MSANTD2, RPL35,
YIPF4, MIR4683, LANCL1, BCL2L11, ZNF213, C2orf66, MCM3AP, TMED1, SUPT20H, OPRL1, BCAM, ANK1, AQP5, KMO, LOC100272217, LINC02870, SPRR2A, SLC12A9, DLAT, MICOS10-NBL1, WNT6, SRP14, TBC1D13, ZNF500, DUSP18,
NIPA2, EVI2A, SEPTIN6, CATIP, GOLGA2, TUBG2, ABCC1, GPT, SNORD25, KCNE4, RASA4, MCM10, GTPBP3, PLXDC1, STIM2, GNAI3, RAD1, SLC35F6, ATRN, TP53INP1, MTCL1, SERPINB6, ACOT4, PLAU, CEP97,
FAXDC2, MBD1, MAVS, R3HCC1L, SLC7A5P2, PLK4, HBBP1, XAB2, IKBIP, TSKU, WDHD1, EOLA1, ZNF225, MIR4251, MIR3649, FAM138A, MIR3667HG, ZNF714, FIMP1, PANK2, EEA1, SLC9A8, SUGP1, CLDND1, SNRPG,
NSD3, PARP4, DNASE2, KIF23, CDC20, PARP9, LENG9, MFN2, NDUFC1, SCYL3, ZZZ3, PYDC2, PIP4P2, ALDH1A3, IAH1, FAM111A, SPATS2, WDR77, ANKRD36, ATP5F1C, RPL21P28, MMS19, EFNB3, U2AF1, JMJD1C,
DOT1L, FGF22, LOC100128164, TCERG1, ATOSB, COG1, SLC35F2, DBF4B, FA2H, LSR, LSM11, MIR4505, LGR5, POLR2A, RAD23B, PRPF40B, RPP40, GPHRA, KRT24, CEP63, RAB19, ATXN7, SEPSECS, DLX2, HARBI1,
THAP1, MIR4435-1, SEPTIN5, NT5DC3, EEF1B2, TSNARE1, GALNT3, NGLY1, LOC100130691, LOC644656, CYP1A1, CCDC71L, RP9P, TAS2R13, TGFBR1, NKX2-8, CLN8, MIR196B, H4C11, STAMBP, RIC8A, MIR4651, ACCS, RPL26, UFL1,
OBSL1, DAZAP1, SNAPC2, RBM7, TRAPPC9, BRSK1, B4GALT5, EOGT, TSTD2, PFN4, RBM3, TRIM38, MAK16, NEAT1, HSF4, CCNE1, SEPHS2, TNFAIP8, C5, MIR3180-5, ZNF207, STX16, SLC12A5, RNASEH2B, TBK1,
WDR35, TMEM168, BLTP2, SLC25A10, LAMTOR5, MAN1A2, ERGIC1, GPRIN1, H2BC12, HEXIM2, ZFAND6, RPS6KA3, APPL2, POLM, CCDC174, ZMYND8, RNF41, MCAT, CAPN12, ORC6, NIPAL2, CREBRF, PPME1, ZNF853, RHBDF1,
PTGDS, USP48, VCPKMT, SNAR-A8, FGA, DCAF5, TPRKB, USE1, MDH1, MIR3188, ACAA2, MIR4757, HSP90AB1, METTL27, ADAM8, CAPZB, RCCD1, BLMH, MIR425, PRR7, SLC39A14, TRNP1, AAMDC, CD151, RNF151,
FANCI, CIDECP1, EIF4B, KLF1, LOC256880, ST7-AS1, SERINC4, NFIX, EPHB3, UFSP1, RELL1, SLC25A38, RPS26, PSMC4, KRTAP3-1, BCAR3, SERP1, SHISA5, MUS81, FANCD2OS, EIF5B, PIGS, SYNC, H2AC16, SLC14A1,
ZNF516, SCAMP4, NUDCD1, WDR7, EAF1, PLCD3, PATJ, LPCAT3, SLC38A8, AKAP17A, CEP192, NR1I3, RWDD2B, EML4, KCNJ18, POLR1D, SLC35G1, HDHD2, ZFP69B, MIR499B, CCNG1, BST2, PLAUR, ATXN2L, POMK,
SPC24, TXNDC9, BRF2, TSN, LONP1, NRG2, SPRYD4, RAB5B, NEMP1, NKAIN3, STC2, AQP10, SLC25A44, CARINH, LOC391322, AARS2, RGPD8, STRA8, ZNF442, SNORD26, IRF2, PPP2R1A, MIR130B, BSN, SH3GL1,
SLC49A3, MAP2K1, BARHL1, NUDT4B, TPM2, ALDH4A1, MYO19, ABCB10, CPZ, ZNF276, NCOA7, TRAP1, PLEKHG4, RAE1, PKN2, ZNF284, PA2G4, CDK4, H6PD, MIR3656, TRAK2, MVK, KDSR, ZBTB20, MAK,
ZNF74, SLC6A19, TMED7, SURF1, IL27RA, SNRPB, LYPLA2, SEC16A, TMEM69, HP1BP3, RBM12B, ZSCAN32, SSR4, IFI6, UGP2, EPHX1, ZNF774, CCDC90B, FAF1, SLC16A6, GDF15, CRB3, WRNIP1, LMBRD1, AP4E1,
SIVA1, ANKRD34A, LOC284080, GFOD2, FLJ21408, ECI1, KLHL21, OXA1L, LETM1, WASHC1, RPUSD4, NOP53, DLG2, SFT2D1, FAHD2A, CCNK, NPDC1, MIR3675, ADIPOR1, LOC283332, CCNB1IP1, TMEM238, CLMB, MBTD1, ZNF202,
SLCO4A1, SGSH, MAML2, OIP5, CIAO1, G0S2, CD3D, RPL36A, MAP3K4, HERC6, ATP11A, HMGA1P7, UBA5, FAIM, A2M, ITPR2, NDST2, ANKRD13D, ANKRD46, NMT1, AKAP11, WASF3, UBE2M, HERC5, ALKBH7,
LOC440434, RNF181, CDK5RAP1, PCK2, LOC100268168, CLDN15, AMZ2, TAFAZZIN, TF, VPS13D, MIR3193, CHRNA4, ZFP91-CNTF, CHCHD2, ATP5F1D, LIPT2, HOXB3, PDP1, DCTN4, AARSD1, NRROS, ADCK5, MTF2, RPS27, ELOA3BP,
DPY19L4, UQCRH, FLNB, NUDC, C5orf15, FAM8A1, FCER1A, MIR324, SP140L, SCO1, SAP18, COL9A2, SERPINB9, CLTA, EEF1E1-BLOC1S5, H2BC26, OXSM, PDRG1, CIB1, NICN1, WASH3P, POMZP3, LPXN, BIN3, SLAIN2,
L3MBTL3, MKS1, STMN1, C8orf76, SLC22A5, EXOSC3, CT45A1, INSR, RNF217-AS1, LIG3, MIR4725, MIR1251, TRRAP, MTNAP1, PHTF2, THOC5, PROSER3, ST20-AS1, SETD1B, PSMB6, PDGFA, RAB11B, TMEM33, SMUG1, GTF2H2C,
SH3BP5L, MIR3141, CKAP2L, H2AC18, CPTP, TBCB, MBD4, SLC31A1, MEPCE, GTF2H1, CEP57L1, NME1, PHKA2, DNMT3A, COX4I1, VDAC3, BOD1L1, EXOSC4, MRPL48, MZT1, MTRNR2L1, DCBLD1, COMTD1, USO1, TMEM128,
EIF2D, BORA, MYL3, UBA2, ZNF343, TESK1, ELMOD3, GTSF1, OR4N4, GNAI2, ZNF503-AS1, MLXIPL, ZNF398, WDR70, CDC123, NCOA3, ATAD3B, RPAP1, IL10RA, LMAN2L, OR4N2, GTF2H5, B3GNT5, ZNF707, SLC13A2,
HINT2, ZNF354A, SNRPD1, ACP5, TNS2, CD320, NPLOC4, IQCB1, IFRD1, AIP, LOC100289230, EIF4A1, ARAP3, LSM1, SNORA10, ABI2, CNNM2, EIF2B1, NTAQ1, GBF1, PGAM1, RYBP, TOMM40, H4C12, AADAT,
SEMA6A, ADCY10, HEYL, CGRRF1, RAET1K, FAU, PDPR, MIR484, C1orf52, ABHD11, IGSF3, GNB2, CDYL, VTA1, RPL9, PRUNE1, NOP9, CHPT1, MIR3944, UBN2, LOC100506990, ARHGAP4, FMN1, CMIP, PIERCE1,
CFAP263, ATG4D, FAM86EP, EPB41L4A-AS1, ABCF3, STAM2, H2AC7, PALB2, MOB1B, RPS8, CNOT6L, CLIP2, UBXN8, DOP1A, MCCC1, SAMD8, SCARNA27, NFKBID, MIR933, PRPF3, MIR126, AGO2, SLC67A1, ATOSA, MIR4257,
SUPT16H, ZYG11A, ARSF, METTL2B, NEK1, PIGK, HCG4, RNF20, EGFL7, CIMIP2C, CPOX, VAMP5, AKAP8, ORAI1, RPL18, ATR, DCLRE1C, RAB32, ZNF93, SLC19A2, TCF3, GATAD2A, LRRC41, DTWD2, EHD1,
MORN2, TAF1D, GUSBP11, GRN, GPATCH3, HNRNPM, IPMK, MYRF, TSR3, RAB5A, NINL, ADGRE2, TBC1D20, PSMB1, CFAP119, ZCCHC3, SLC29A3, HSPBAP1, ID3, CCDC77, UQCC4, MAT2A, PLVAP, SRSF5, NF2,
TOP1MT, HBM, NFE2L1, SRSF8, LOC100505782, PHTF1, RASA4CP, UROD, SLC20A2, SLC11A2, ZNF33B, VCF1, PSPC1, TAL1, IPPK, SRD5A1, CTNNA1, PPP1R3C, TCP11L2, COQ5, AURKA, COQ9, GMPPA, TM4SF4, PHLDA2,
EIF2S2, KAT8, GIN1, ZNF337, NUDT8, ARL5A, MEN1, KRT5, ZCCHC4, RRP7A, STX1A, SIPA1L3, DMAC2, LEPR, PRKCA, JRK, ITGB4, TLE2, MYO18A, RPS16, MBLAC2, ZC3H3, SNRPF, MRPL55, SNAPC4,
CWC22, CHKB, HNRNPH1, TEC, B3GALNT2, ENY2, NDC80, CYTOR, ARHGEF17, LOC100130264, ZNF827, GOSR2, NOL11, PPIL6, CASTOR1, SSC5D, CD52, AKIRIN2, DNAJC5B, PPP1R14D, NAA80, CCDC85C, WDR75, PMS2, LOC100507564,
COXFA4, PTGES3, KMT2A, ZNF326, CCND3, NUP98, SKIDA1, RSL24D1, EPB41L5, RASSF4, AP3B1, MIR3621, KCNN1, DUSP6, RBM4, ENSA, FUT4, BLOC1S1-RDH5, NSDHL, ZNF780A, PMS2P2, KCTD9, NEDD1, CPNE1, VPS29,
FAH, EXO1, CKS2, CAVIN1, MPG, DGCR6L, TPH2, LOC554223, ARSA, TFPI, UBE2A, TRMT44, NRBF2, NDEL1, PGLS, LOC653160, TUT4, LOC100287036, RHCG, NOTUM, PPIG, ST3GAL2, TJP1, GTPBP8, ETV1,
CAP2, SOX12, POLR2J2, C6orf89, CALR, SCYL1, TM2D3, HJURP, TGM1, CHERP, HMCES, SNORA41, PIR, SLC38A10, EPM2AIP1, LONRF2, CCT6B, DCHS1, BICDL2, SLC20A1, IFT70B, ZNF48, COLGALT2, USP12, STEAP1B,
DGCR8, DNAAF8, FNBP4, PTRH1, GOLPH3, IDNK, NKX3-2, COX18, CREB3L3, MTERF4, ZNF449, ANLN, FOS, DDI2, DHX8, KXD1, SNORD43, SEC24B, MIR563, ARMC1, HSD17B11, ACOX3, BAIAP3, ILRUN, PSMB3,
CISD2, NDUFA6, CHMP1B, CLASP2, MYC, PPP4R3B, MKRN2, UNK, GCDH, RPS15, THEM4, ESRP2, CTSA, CDV3, CACUL1, SLC25A35, LMAN2, NSA2, ZNF41, NOAZFP, SIX2, MLEC, EBAG9, CPSF4, CEP57,
ULBP1, NCBP3, ZNF575, TUBB2B, UGT2B4, PNPO, ASL, TMSB4X, GTF3C4, RANBP9, LOC285627, PSAP, IFT52, RDH12, LOC100506804, AGPS, YPEL2, UBE2L3, CCNA2, ATP6V0A2, ZFP41, SYT11, FDX1, MYL6, ENO1-AS1,
H3C8, METTL9, SNAR-C3, CENPBD1P, JTB, PHYH, NUCLEOLIN, NUDT18, ARHGAP32, RANBP1, DUSP22, RAC1, KRTAP3-2, FUOM, MIR92B, B3GNT6, COLEC12, HHATL, ZNF28, LSM3, CAV1, QDPR, TASOR2, DYRK2, CBFB,
POLE2, SNORA14B, ZC3H15, TOLLIP, ZGPAT, SCRN3, SPCS2, HMBS, ZUP1, UFSP2, ACAA1, NABP2, YIPF6, NFU1, MIR3187, MTMR4, MIR3184, RSPH6A, AKNA, BYSL, ESYT1, SGCA, MFSD2B, LILRB3, METRNL,
ELOA, MEST, CARD8, YES1, SNX14, USP4, DNASE1L1, ACTR10, ZNF747, ENOPH1, FAM89A, MIR375, NDUFB1, DENND6A, DDX25, SLC17A7, NSMAF, THBS1, TERC, NHP2, PTPRVP, ZSWIM7, FLYWCH2, SLC45A3, HIKESHI,
CLDN7, TMEM126A, CCDC124, C14orf119, ZNHIT2, E2F3, DEF6, RABGAP1, CDKN2B-AS1, NAA35, TRPM7, KRT4, TAS1R1, GTF3A, BCLAF1, CDRT15P3, CGB1, PTH2, KBTBD4, SUZ12P1, MIR181A2HG, ZNF703, POR, C9orf78, PEX11B,
COX6B1, FBXL19-AS1, ZC3HC1, DRG2, SLC16A3, GSG1, TBC1D23, SLC39A3, ENPP1, WDR18, MIR3678, MAP3K1, MTVR2, SLC41A1, MAT2B, PFDN5, ZKSCAN8, TSEN15, SNORA78, AP3D1, YAF2, PTPN12, NAPRT, CST6, PBOV1,
MIR3650, RUSC2, CBFA2T3, CA5A, SNORA61, TSPAN4, RFFL, FUT2BP, MUC2, MIR3180-3, RRM2, PDF, SUGP2, BICDL1, ABHD15, TAF11, COX8A, SYNJ2BP, TMEM134, PIM1, MIR4287, NDUFB10, ARHGEF12, CLIC4, MIR548AD,
ART4, E2F6, TAOK3, CALM2, SNAR-A12, IFI30, SNRNP70, WDCP, LNP1, BLOC1S6, EMC7, ATP5MF-PTCD1, SLC36A1, MIR1915HG, MEF2D, ANTKMT, MIR760, OAT, HTRA2, ATP2C1, CASP2, VSIG10, IFT122, MIR326, ZKSCAN5,
MRPS18C, ADK, SLC17A9, FAHD1, EIF5A, SRSF7, RAB33B, DDX41, ITGB2, ERAL1, TSPAN14, HM13, H2BC10, COL16A1, MIR548O2, SMIM5, CLHC1, TNPO3, STX16-NPEPL1, GPBP1, ST20-MTHFS, COG5, ASB1, NFATC3, FAM161B,
NAA25, BOK-AS1, RNF216P1, CASP8, PRUNE2, AGO3, RICTOR, CYP1B1, BAD, CASTOR2, DMPK, ARHGAP10, WDSUB1, VRK1, PACC1, VPS18, CEP250, SPIRE2, ATRIP, PLCG1, SEPHS1, ADAR, SNORA16A, ZNF808, SIGLEC17P,
CDK16, BMS1, ELAPOR1, RPL22L1, PPBPP2, NONO, SNORA68, UBP1, CIB4, TRMT10A, MIR3913-1, TAF15, SPCS1, ZNF777, PIEZO1, ATP5MF, UQCC1, ZNF670-ZNF695, DTNBP1, RABEP2, TGOLN2, KIF13A, AP2S1, P3H1, MST1P2,
KCNK2, INIP, CASTOR3P, SOWAHD, SPECC1, GLA, FOXJ3, MTR, MMRN2, HCFC1, SOAT1, ZC3H10, ACTR3, GP1BB, SNHG11, GSTZ1, TBL2, ATM, BRWD3, RTN4, MANEAL, NUB1, SSU72, CDC5L, NAT14,
CYBA, MLLT10, KAT7, NPM1, SRPRA, PDE4DIP, CFAP418, CHMP4A, XPOT, AGR2, ZNF204P, KCNC3, RWDD3, EXD2, NUP85, TKFC, NKIRAS1, GIPC1, VTI1A, PLTP, LYPD4, SNW1, GABRE, NCK1, TTC19,
ZNF544, MIR499A, FAM32A, CA2, DZANK1, TMPRSS11F, DNTTIP1, SNHG1, SQLE, TIMELESS, N4BP1, COX7C, GP6, RNF103, PLEKHF1, CPXM1, ZNF497, NFKBIZ, TMCO4, UBXN6, QSOX1, TTC41P, SACK1F, MIMS2, GCC2,
LOC100288748, DOK3, EPC2, FBXW7, LOC646862, MIR4716, CAPN2, LNX2, MIR141, ACBD3, OR52A5, SPEN, SGK3, MAN1C1, CBX4, FOSL2, TMEM231, STMN3, CBL, ARHGEF1, SLC43A3, DHRS7, SHB, USP34, PDCD2,
ALG8, FCGR2B, TBC1D4, ESS2, P2RX4, TBC1D22A, KCNE3, RPL5, CYSTM1, UBA52, HIBADH, ZNF417, SLC35G5, ARPC3, TMEM38B, PTMS, MRC2, ATF7IP, EML2, MPPED2, PREB, TMEM225, VEZF1, SLC3A2, PDXDC2P-NPIPB14P,
PRPF6, SETD4, ARHGAP12, MIR3618, STRN3, FUNDC2, SNRK, LYPD3, ALS2, ACVR2B, HDDC3, TDRKH, SNRNP48, HOXB4, SCML2, RIBC1, LBR, CNOT2, CCPG1, KLHL22, ARL4D, SDHD, MED8, ZNF837, LGALS1,
PSMG3, PTPMT1, TNFAIP1, COA4, PDCD6, UBB, CPSF6, MRRF, ZNF195, APOC3, LAMP2, NCEH1, THOC3, CAND1, AVIL, LINC01816, P2RY11, LFNG, LIMD1, CBR4, ATP9A, ARRDC4, URGCP-MRPS24, KCTD7, TMEM223,
ZBTB33, CLTC, PSMB2, SPATC1L, PICK1, FRG1, SCMH1, SUCLG1, ST6GALNAC1, BTN2A2, NEBL, MIR497, KAT6A, C19orf53, PHF6, TMEM230, MIR23A, SOCS2, RPS11, FGF18, TDRD5, ZNF410, MARCHF9, MAN2A1, EIF3CL,
CAPRIN1, ZNF770, POT1, TTLL1, DTX3L, ZNF576, CAMK2G, ZNF274, MIR3655, FNDC8, NEU1, TYW1, PGGT1B, SNORA17B, BATF2, PLEKHJ1, SLC29A1, CENPE, POLG, CEP41, MGAT4B, TIMM8B, CNOT11, MIR3154, CCT3,
DHDDS, WDR26, NAIF1, VPS33A, PM20D2, RSPH1, RIPOR1, CORO7-PAM16, DENND1B, ANP32A, TMCO6, KCNB1, CD2AP, ZNF10, UPF1, GTF3C3, ST6GALNAC2, SDE2, TRIM7, H2AC21, RBBP5, ZFP91, TPT1, SPRED1, DCAF11,
DCTN6, OFD1, RBM5, GADD45GIP1, BORCS5, CHAC2, KCNK5, ZFPM1, DCBLD2, DDX27, CA5BP1, SDHB, BMP6, AGPAT2, NMRK1, PPP5C, DEPDC7, UBL4A, PPM1L, STAG1, APBB1IP, REXO2, NCKAP5L, MOB3A, OVOL2,
MVD, CSNK1A1, TUBGCP2, LIMA1, MC1R, RAMP1, GNB4, SHLD1, BCCIP, PDPK1, FOXD3, HAPSTR1, IFNAR1, TIFA, EFHB, CD2BP2, MVP, BRICD5, PRRT3, CERS5, ASAH1, ANKRD1, UQCRQ, BTBD1, ZBTB26,
SYBU, POLA2, XRCC3, SGPP1, PDXK, ZDHHC5, SNAR-G1, GLRX, ZNF580, FDFT1, FAM120B, UBE2Q1, RCOR1, LIMK1, SLC25A42, NDUFS4, MIRLET7E, MTFR1L, ATL3, EPCAM, SLFN11, CHMP2B, TMEM175, MRFAP1, GSR,
IKZF2, CIPC, CREBZF, IRF6, KLHL28, KLHDC3, BCAT2, TNFRSF12A, POLDIP3, PSMG1, DNAJB11, INTS4, SIRT7, HCG11, CSNK1G1, PREPL, TPPP, GALNT7, CHAF1A, SNTB2, RGL2, HS6ST2, MYG1, RIN2, TSPOAP1,
BTC, PNO1, CAPRIN2, SERINC5, INO80B, USP31, M6PR, TMTC3, CMAS, FZD5, SPOP, CCT7, CCP110, UXT, GPN1, H4C3, ZNF324, LUC7L3, ZNF546, DHTKD1, LRBA, PITX1, MED13, GRAMD1A, KMT5A,
TYW1B, PYCR3, PRX, MTX2, MKNK2, SLFN5, MYDGF, CARS2, PNPLA6, LZTS2, SECISBP2, INHBE, TIPRL, SLC4A1AP, SRRM2, SNORD58C, RRM2B, MAFA, NEO1, ARSB, MAST3, WDR48, DDA1, FBH1, SLC8B1,
THRB, ZNF25, GRK6, ST7L, CLCC1, GGPS1, SLC7A4, LDHB, DDX50, PLBD2, MYH10, PRR15L, PKP3, EDN1, CHP1, ENTPD2, RTF1, MSH2, PAGR1, MAP2K2, ZMIZ1, CDC25A, TAF13, PIP5K1A, WNK1,
KIAA1586, IMMP1L, TBCC, CEP85L, PRPF38B, TRAF7, PRTFDC1, IKBKG, OR4N5, GADL1, SRSF4, EXT2, ALS2CL, TPD52L1, TUSC1, EP400, NDUFAF4, EGLN2, SOD2, MIR759, SLC7A6OS, AMD1, EXOG, SLC2A4, CARF,
NUP107, NOM1, EEPD1, SNORD29, MAGEF1, KIAA1958, RNF167, KIAA0040, CHPF2, TMEM41A, SAYSD1, PRSS23, STK3, CTU2, PI4KAP2, MDM2, LSG1, ATPSCKMT, KIF9, KDM5B, SACK1H, SSH1, R3HCC1, RNF208, TMEM229A
